Disease: Rieger syndrome
Species: Homo sapiens
Database: DisGeNET, all sources
UMLS: C0265341
Class: Disease or Syndrome

Score 0.3 or more (3):
- PITX2 (paired like homeodomain 2)
- FOXC1 (forkhead box C1)
- COL4A1 (collagen type IV alpha 1 chain)

Score 0.1 to 0.3 (10):
- PIK3R1 (phosphoinositide-3-kinase regulatory subunit 1)
- CTBP1 (C-terminal binding protein 1)
- IGF1R (insulin like growth factor 1 receptor)
- LETM1 (leucine zipper and EF-hand containing transmembrane protein 1)
- PTCH1 (patched 1)
- WHCR (Wolf-Hirschhorn syndrome)
- NSD2 (nuclear receptor binding SET domain protein 2)
- CPLX1 (complexin 1)
- FGFRL1 (fibroblast growth factor receptor like 1)
- ADAMTSL1 (ADAMTS like 1)

Score below 0.1, mostly text-mined (10):
- EGF (epidermal growth factor)
- PAX6 (paired box 6)
- COL1A1 (collagen type I alpha 1 chain)
- CYP1B1 (cytochrome P450 family 1 subfamily B member 1)
- DLX2 (distal-less homeobox 2)
- PAX2 (paired box 2)
- PLOD1 (procollagen-lysine,2-oxoglutarate 5-dioxygenase 1)
- RIEG2 (Rieger syndrome 2)
- TGFA (transforming growth factor alpha)
- BARX2 (BARX homeobox 2)
